# dolichyl diphosphate biosynthetic process (GO:0006489)

Organism: Homo sapiens
Source: miEAA, GO Annotations indirect mature

microRNAs (134):
hsa-miR-1-3p, hsa-miR-100-5p, hsa-miR-103a-3p, hsa-miR-105-5p, hsa-miR-107, hsa-miR-1233-5p, hsa-miR-1238-5p, hsa-miR-1255a, hsa-miR-1255b-5p, hsa-miR-127-5p, hsa-miR-1273h-5p, hsa-miR-1277-5p, hsa-miR-128-3p, hsa-miR-1283, hsa-miR-1297, hsa-miR-130a-3p, hsa-miR-130b-3p, hsa-miR-144-3p, hsa-miR-147a, hsa-miR-149-3p, hsa-miR-16-2-3p, hsa-miR-185-5p, hsa-miR-195-3p, hsa-miR-197-3p, hsa-miR-19a-3p,
hsa-miR-19b-3p, hsa-miR-205-3p, hsa-miR-2115-3p, hsa-miR-214-3p, hsa-miR-216a-3p, hsa-miR-26a-5p, hsa-miR-26b-5p, hsa-miR-27a-3p, hsa-miR-27b-3p, hsa-miR-29b-3p, hsa-miR-301a-3p, hsa-miR-301b-3p, hsa-miR-30b-3p, hsa-miR-30c-1-3p, hsa-miR-30c-2-3p, hsa-miR-31-3p, hsa-miR-3121-5p, hsa-miR-3122, hsa-miR-32-5p, hsa-miR-33a-3p, hsa-miR-34b-3p, hsa-miR-3609, hsa-miR-3611, hsa-miR-3617-5p, hsa-miR-3619-5p,
hsa-miR-3666, hsa-miR-3680-5p, hsa-miR-3681-3p, hsa-miR-3682-3p, hsa-miR-3689a-3p, hsa-miR-3689b-3p, hsa-miR-3689c, hsa-miR-369-3p, hsa-miR-374a-5p, hsa-miR-374b-5p, hsa-miR-375-3p, hsa-miR-3913-5p, hsa-miR-3928-5p, hsa-miR-4261, hsa-miR-4295, hsa-miR-4306, hsa-miR-4316, hsa-miR-4465, hsa-miR-4481, hsa-miR-4490, hsa-miR-4496, hsa-miR-450a-1-3p, hsa-miR-4524a-3p, hsa-miR-454-3p, hsa-miR-4639-3p,
hsa-miR-4644, hsa-miR-4705, hsa-miR-4710, hsa-miR-4728-5p, hsa-miR-4745-5p, hsa-miR-4758-5p, hsa-miR-484, hsa-miR-490-3p, hsa-miR-5008-5p, hsa-miR-5010-3p, hsa-miR-504-3p, hsa-miR-513c-5p, hsa-miR-514b-5p, hsa-miR-5187-5p, hsa-miR-518a-5p, hsa-miR-527, hsa-miR-548ah-5p, hsa-miR-548az-5p, hsa-miR-548n, hsa-miR-548t-5p, hsa-miR-552-5p, hsa-miR-5692b, hsa-miR-5692c, hsa-miR-5697, hsa-miR-574-5p,
hsa-miR-580-3p, hsa-miR-603, hsa-miR-6089, hsa-miR-6165, hsa-miR-641, hsa-miR-649, hsa-miR-651-3p, hsa-miR-6513-5p, hsa-miR-6731-5p, hsa-miR-6757-5p, hsa-miR-6778-5p, hsa-miR-6779-5p, hsa-miR-6780a-5p, hsa-miR-6785-5p, hsa-miR-6788-5p, hsa-miR-6794-3p, hsa-miR-6799-5p, hsa-miR-6804-5p, hsa-miR-6806-3p, hsa-miR-6818-5p, hsa-miR-6827-5p, hsa-miR-6867-5p, hsa-miR-6878-5p, hsa-miR-6883-5p, hsa-miR-7106-5p,
hsa-miR-761, hsa-miR-7853-5p, hsa-miR-8064, hsa-miR-8085, hsa-miR-8485, hsa-miR-873-5p, hsa-miR-877-3p, hsa-miR-887-5p, hsa-miR-98-5p
